Tozasertib
Homo sapiens, KEA3, KinomeScan library

Content: kinases bound by a drug in KINOMEscan assays

Kinases bound (8):
- ABL2 (ABL proto-oncogene 2, non-receptor tyrosine kinase)
- AURKC (aurora kinase C)
- RET (ret proto-oncogene)
- AURKB (aurora kinase B)
- PLK4 (polo like kinase 4)
- AURKA (aurora kinase A)
- FLT3 (fms related receptor tyrosine kinase 3)
- ABL1 (ABL proto-oncogene 1, non-receptor tyrosine kinase)
